Disease: retinal artery occlusion
Species: Rattus norvegicus
Database: Alliance of Genome Resources disease annotations
Description: Sudden ISCHEMIA in the RETINA due to blocked blood flow through the CENTRAL RETINAL ARTERY or its branches leading to sudden complete or partial loss of vision, respectively, in the eye.
Identifier: DOID:8483
Synonyms: Retinal Artery Occlusions
Parent terms: is a retinal vascular occlusion; is a Arterial Occlusive Diseases
Evidence codes: IEA electronic annotation

Associated genes (3):
- F5 (coagulation factor V): implicated via orthology, IEA based on F5 (Hsa)
- Il10 (interleukin 10): implicated via orthology, IEA based on IL10 (Hsa)
- Il6 (interleukin 6): implicated via orthology, IEA based on IL6 (Hsa)
